Organism: Homo sapiens
Source: Enrichr library GWAS Catalog 2025
Set type: genes mapped to variants associated with a trait
Resource: https://www.ebi.ac.uk/gwas

Genes (35):
AMIGO3, ANGPTL3, APEH, BARHL2, BSN, CADM2, CAMKV, CDHR4, DOCK7, GMPPB, GRM4, HMGA1, INKA1, IP6K1, IP6K3, ITPR3, KANK4, L1TD1, LEMD2, MLN, MON1A, MST1, MST1R, PATJ, RBM5,
RBM6, RNF123, SEMA3F, SMIM29, TCF4, THSD7B, TRAIP, UBA7, UQCC2, USP1

Gene list: REGULAR ATTENDANCE AT A GYM OR SPORTS CLUB
